NAD biosynthesis III
Mus musculus, MouseCyc, ConsensusPathDB

Genes (4):
Nampt, Nmnat1, Nmnat2, Nmnat3
